Phenotype: Reduced erythrocyte 2,3-diphosphoglycerate concentration
Species: Homo sapiens
Database: Human Phenotype Ontology gene annotations
Description: This term refers to an inappropriate low 2,3-DPG concentration in erythrocytes. 2,3-diphosphoglycerate (2,3-DPG) controls the movement of oxygen from red blood cells to tissues. Anemia is usually accompanied by an increased level of 2,3-DPG in order to promote tissue oxygenation.
Identifier: HP:0030271
Parent terms: is a Abnormal erythrocyte metabolite concentration

Genes with this phenotype in their diseases (2):
- PFKM (phosphofructokinase, muscle): glycogen storage disease VII (OMIM:232800)
- PKLR (pyruvate kinase L/R): pyruvate kinase hyperactivity (OMIM:102900)
